# Troyer syndrome

Organism: Xenopus tropicalis
Source: Alliance of Genome Resources disease annotations
Evidence codes: IEA electronic annotation

A hereditary spastic paraplegia that is characterized by spasticity of the leg muscles, progressive muscle weakness, paraplegia, muscle wasting in the hands and feet (distal amyotrophy), small stature, developmental delay, learning disorders, speech difficulties (dysarthria), and mood swings, and has material basis in a mutation of the SPG20 gene.

Associated genes (1):
- spart (spartin): implicated via orthology, IEA based on SPART (Hsa), Spart (Mmu), spartin (Dme)

Identifier: DOID:0050886
Synonyms: autosomal recessive spastic paraplegia 20; autosomal recessive spastic paraplegia Troyer type; autosomal recessive spastic paraplegia type 20; childhood-onset spastic paraparesis with distal muscle wasting; Cross-McKusick syndrome; hereditary spastic paraplegia 20
Parent terms: is a autosomal recessive disease; is a hereditary spastic paraplegia
